# unc-130 (Forkhead box protein unc-130)

Organism: Caenorhabditis elegans
Source: TransmiR v3, ChIP-seq

Level 1: binding at a predicted promoter (7):
- cel-mir-249
- cel-mir-5595
- cel-mir-243
- cel-mir-354
- cel-mir-246
- cel-mir-356a
- cel-mir-60

Level 2: binding at a promoter supported by high-throughput data (4):
cel-mir-66, cel-mir-229, cel-mir-65, cel-mir-64
